Organism: Homo sapiens
Source: Harmonizome dataset GeneRIF Biological Term Annotations
Set type: biological term
Association: gene-biological term associations from literature-supported statements describing functions of genes
Measurement: association by literature curation

Genes (66):
DPYD PER3 PHOX2B RORA CRP SMAD3 ADRB1 FGF21 CALM1 NCOR1 NPAS3 F3 CRY2 SNAI1 TNNI1 SERPINE1 BMAL1 MIR29B1 HDAC3 NPPB MTNR1B HCRT ESR2 AVP TIMP1
APOH HSPA1A KCNE2 CHGA NFKB1 CSNK1E PPY SGO1 LMNA KCNQ1 AKAP10 ADIPOQ CYP8B1 CCKBR TFF2 FGF23 NKX2-5 ACE NPAS2 CRY1 CLOCK GRIK2 PER1 PROK2 SCN5A
GSK3B GHRL PRL TGFB1 NR1D1 VCAM1 IL1B TNF FNDC5 KCNE1 PER2 NMS MMP3 IL6 RAI1 GCG

Gene set: rhythm
Any process pertinent to the generation and maintenance of rhythms in the physiology of an organism. (Gene Ontology, GO_0048511)
